GO term: lysophosphatidic acid phosphatase activity
Species: Mus musculus
Database: Gene Ontology annotations
Description: Catalysis of the reaction: lysophosphatidic acid + H2O = phosphate + monoacylglycerol.
Identifier: GO:0052642
Synonyms: 1-acyl-sn-glycerol 3-phosphatase activity; 2-lysophosphatidate phosphatase activity; LPA phosphatase activity; lysophosphatidate phosphatase activity
Parent terms: is a phosphatase activity
Aspect: molecular function
Evidence codes: EXP inferred from experiment; IBA biological aspect of ancestor; IEA electronic annotation; ISO sequence orthology; ISS sequence or structural similarity

Genes annotated directly (8):
- Plppr4 (phospholipid phosphatase related 4): enables, ISO
- Plpp4 (phospholipid phosphatase 4): enables, IEA
- Plpp5 (phospholipid phosphatase 5): enables, IEA
- Acp3 (acid phosphatase 3): enables, ISS; IEA; ISO
- Acp6 (acid phosphatase 6, lysophosphatidic): enables, IEA; ISS; IBA; ISO
- Ephx2 (epoxide hydrolase 2, cytoplasmic): enables, ISS; IEA; ISO
- Plpp6 (phospholipid phosphatase 6): enables, ISS; IEA; ISO
- Plpp1 (phospholipid phosphatase 1): enables, EXP PMID:15461590; EXP PMID:19215222; IEA; ISO

Shown not to apply (2):
- Plppr4 : enables, ISS
- Plppr1 (phospholipid phosphatase related 1): enables, ISS
